microRNA: cfa-miR-8799f
Species: Canis lupus familiaris
Database: miRDB v6.0
Method: targets predicted by MirTarget, scored from 50 to 100; a score above 80 is most likely real

Predicted targets, score 80 to 90 (34):
- PPP4R4 (protein phosphatase 4 regulatory subunit 4)
- POFUT4 (protein O-fucosyltransferase 4)
- ANTXR2 (ANTXR cell adhesion molecule 2)
- LOC106559329 (formin-like protein 7)
- RAP2A (RAP2A, member of RAS oncogene family)
- ABCC2 (ATP binding cassette subfamily C member 2)
- RETSAT (retinol saturase)
- ATG12 (autophagy related 12)
- PAX5 (paired box 5)
- MED11 (mediator complex subunit 11)
- SKI (SKI proto-oncogene)
- AKAP5 (A-kinase anchoring protein 5)
- NDRG4 (NDRG family member 4)
- CNOT6L (CCR4-NOT transcription complex subunit 6 like)
- CSF1R (colony stimulating factor 1 receptor)
- ADIPOR2 (adiponectin receptor 2)
- KCNJ8 (potassium inwardly rectifying channel subfamily J member 8)
- NAA11 (N-alpha-acetyltransferase 11, NatA catalytic subunit)
- MASP2 (MBL associated serine protease 2)
- SLC26A7 (solute carrier family 26 member 7)
- CAPG (capping actin protein, gelsolin like)
- JAG1 (jagged canonical Notch ligand 1)
- TBX18 (T-box transcription factor 18)
- PPP1R14B (protein phosphatase 1 regulatory inhibitor subunit 14B)
- SLC24A2 (solute carrier family 24 member 2)
- SMIM14 (small integral membrane protein 14)
- PDE6H (phosphodiesterase 6H)
- TMEM169 (transmembrane protein 169)
- KRT124 (keratin 124)
- CD8A (CD8 subunit alpha)
- NEK9 (NIMA related kinase 9)
- TAB2 (TGF-beta activated kinase 1 (MAP3K7) binding protein 2)
- ATP2B2 (ATPase plasma membrane Ca2+ transporting 2)
- TTC9 (tetratricopeptide repeat domain 9)

Predicted targets, score 90 to 100 (6):
FXYD6 CNTNAP2 INTS14 PIK3CA DDHD2 PCMTD1

Transcript models since retired from RefSeq, score 80 or more (58):
- XM_862432
- XM_014115135
- XM_537472
- XM_540138
- XM_005618616
- XM_014116679
- XM_005638526
- XM_014119544
- XM_848421
- XM_003431985
- XM_005632163
- XM_005629215
- XM_014110301
- XM_014116140
- XM_005637371
- XM_014116680
- XM_005632162
- XM_014109175
- XM_014110328
- XM_003435066
- XM_863433
- XM_014112730
- XM_005630310
- XM_005631964
- XM_848200
- XM_535146
- XM_014109973
- XM_005628645
- XM_541145
- XM_005619538
- XM_005632319
- XM_014110316
- XM_005630924
- XM_003432745
- XM_005615503
- XM_005629217
- XM_005640222
- XM_005637060
- XM_534091
- XM_005629216
- XM_014113785
- XM_005629218
- XM_543766
- XM_014116678
- XM_005632318
- XM_014118593
- XM_014116677
- XM_005623479
- XM_014116015
- XM_005640221
- XM_005632159
- XM_005633758
- XM_849522
- XM_005617066
- XM_005642288
- XM_014106444
- XM_014110275
- XM_014109177
